larval gustatory receptor neuron of the ventral pharyngeal sense organ
Drosophila melanogaster, Alliance of Genome Resources curated wild-type expression

Gustatory receptor neuron that innervates the larval ventral pharyngeal sense organ.

Identifier: FBbt:00100148
Synonyms: gustatory receptor neuron of the ventral pharyngeal organ; gustatory receptor neuron of ventral pharyngeal sensillum; VPS GRN; VPS gustatory neuron
Parent terms: is a larval external sense organ gustatory receptor neuron; is a embryonic/larval gustatory receptor neuron; part of peripheral nervous system
Child terms with annotated genes: larval ventral pharyngeal gustatory receptor neuron VP1/VP2 (3); larval ventral pharyngeal gustatory receptor neuron VP3 (2); larval ventral pharyngeal gustatory receptor neuron VP4/VP5 (1)

Genes expressed here (11):
- Gr28a (Gustatory receptor 28a): (third instar larval stage, in situ reporter) PMID:22031876
- Gr28b (Gustatory receptor 28b): (third instar larval stage, in situ reporter) PMID:30086130
- Gr33a (Gustatory receptor 33a): (third instar larval stage, in situ reporter) PMID:22031876
- Gr43a (Gustatory receptor 43a): (third instar larval stage, in situ reporter) PMID:23850280; (third instar larval stage, in situ reporter) PMID:30086130
- Gr66a (Gustatory receptor 66a): (third instar larval stage, in situ reporter) PMID:23850280; (third instar larval stage, in situ reporter) PMID:22031876
- Gr68a (Gustatory receptor 68a): (third instar larval stage, in situ reporter) PMID:22031876
- Ir60b (Ionotropic receptor 60b): (third instar larval stage, in situ reporter) PMID:30315166
- Ir76b (Ionotropic receptor 76b): (third instar larval stage, in situ reporter) PMID:30315166
- Ir7b (Ionotropic receptor 7b): (third instar larval stage, in situ reporter) PMID:30315166
- Ir7g (Ionotropic receptor 7g): (third instar larval stage, in situ reporter) PMID:30315166
- sano (serrano): (third instar larval stage, in situ reporter) PMID:25122890
